csr-1 (Piwi domain-containing protein)
Caenorhabditis elegans, ChIP-Atlas target genes

Method: ChIP-seq peaks within 1 kb of the transcription start site, averaged over public experiments; at most 1,000 genes are listed

Genes ranked by mean peak score (247):
C26H9A.3, Y51B9A.5, Y80D4G.2, Y57G11C.8, trf-2, Y8A9A.2, K08D8.6, K08D8.1, clec-223, Y23H5B.3, Y62E10A.3, sre-47, age-1, fbxa-75, clec-9, Y61B8B.3, clc-23, C17H11.4, rgs-8.2, slc-17.6, Y1A5A.1, C36E8.6, elk-2, asp-19, W07G1.1,
nhr-141, C09B9.7, scrm-6, etfr-1, clec-122, C55C3.8, cpt-3, F02E11.7, fbxa-221, agns-1, Y116F11B.17, F14F7.5, rol-1, ins-19, F23C8.7, Y43F4A.4, Y43F8B.23, ztf-22, algn-7, F19B6.3, Y106G6E.8, Y51A2B.5, Y51A2B.4, Y73F4A.1, laat-1,
Y105C5A.10, clec-250, lsy-22, zig-9, D1005.6, F14F8.8, clec-42, clec-246, Y43F8A.2, ptc-1, cdk-14, H39E23.3, M01H9.5, math-38, Y82E9BL.18, ZK1010.5, W03D8.3, nprt-1, srx-125, ZC262.4, otpl-1, ZK1053.2, fbxb-106, rgs-4, nhr-121,
F09C6.16, F39G3.4, fbxa-12, pot-3, cht-4, T26C11.2, C53C11.4, ttr-57, F46B3.23, Y50D4A.1, saeg-1, F21H12.3, srlf-29, srj-38, F53F10.1, irld-1, srx-23, grl-15, fbxa-89, Y75B8A.18, sre-43, Y22D7AL.11, F35C5.3, nssp-50, ephx-1,
neto-1, clec-114, gtnt-15, Y43F8C.13, Y39B6A.7, F36D1.5, F36D1.10, F44F4.3, T23E1.1, BE10.1, irld-32, hsd-1, srw-84, lin-42, Y38E10A.8, math-46, clec-113, spe-6, Y66D12A.21, oac-12, ZC395.11, wht-8, tbx-34, Y17D7C.2, F08A8.8,
flp-33, T07D10.3, T16D1.1, C06E4.5, pugs-10, T26C12.1, Y102A5C.36, C14B4.2, Y48C3A.5, trx-3, clec-12, T23B5.6, T23B5.4, R12A1.3, BE10.5, BE10.3, arg-1, M01D7.9, Y116A8C.3, K07D4.2, F55B11.5, srt-42, nep-13, Y46H3A.4, npr-23,
madf-9, C18H7.6, C16C4.1, Y52B11A.8, pugs-8, Y46G5A.36, K12H6.6, mps-3, T06A4.3, T06A4.1, F56H6.4, F56H6.3, Y45G12C.1, glh-2, H16D19.3, C55B7.11, K01A6.8, ule-1, sws-1, mrps-35, clx-1, fbxb-64, clp-10, spe-41, F16H6.4,
C34B7.1, W09G12.9, C01F1.5, clec-5, bli-2, D1054.3, H34I24.2, M151.1, F36D1.15, C54E4.12, srp-3, Y32G9A.5, T16G12.12, rpoa-1, F58D2.4, F58D2.2, ZK930.4, F49C12.1, nhr-122, flp-14, F54F11.1, C01A2.2, spch-1, egl-38, Y53F4B.7,
R11F4.1, tag-51, rnp-5, pei-2, sru-24, hrg-6, mca-3, F16H6.9, sre-46, C55C2.3, C45H4.18, srt-61, Y41D4B.15, F49D11.11, Y38F2AR.10, T27C5.10, scl-9, scl-10, Y47H9A.1, C17D12.3, Y69A2AR.19, Y51H4A.25, F21D5.3, fbxb-100, srw-79,
mig-1, gtnt-17, Y71G12B.3, Y52D5A.2, F54B11.7, grl-25, ugt-46, pqn-79, pqn-76, lin-65, Y71G12B.30, F28E10.1, nssp-17, F08H9.2, col-88, srh-290, F11A6.15, srx-113, F56H9.6, F44E5.5, nmt-1, W04C9.9
